Organism: Homo sapiens
Source: Enrichr library TRANSFAC and JASPAR PWMs
Set type: genes with a predicted binding motif of a transcription factor near the promoter
Resource: http://jaspar.genereg.net/html/DOWNLOAD/

Genes (1490):
FOXC2, TRAF3, PTBP1, EFNB1, ADSS1, PHYH, NCK2, PYCR1, VSTM4, SPINK2, GBE1, ART5, ST3GAL4, ARHGAP36, DNAL1, CXCR1, C1orf122, B3GNT2, BARD1, KIRREL2, RADX, ALKAL2, HOXC4, ZFYVE27, CPNE4,
H2AC11, TARP, VSX1, VPS13D, MAGEA4, LRRN4CL, SPHK1, AKR1C2, TACR2, CLU, MLLT11, RTN3, ZNF10, NHS, TAOK2, HNRNPLL, TRAPPC4, HOXC6, TFAM, M1AP, CDYL, ADAMTS9, CXCL13, COL18A1, AANAT,
OBSL1, PSMA4, NHLH1, TNRC6B, NTN3, RASSF10, FOSL2, OCLN, KIF12, ZNF276, PTGS1, TNFRSF14, GNMT, CSF1, RPS6KL1, ASPG, CDHR1, BBS7, PDE4D, MBOAT7, ZNF696, SULF1, GALC, PPP1R13L, PTAFR,
KCNT1, CD40, INKA1, MLST8, MAGEB6, VSIG2, MCM2, SPG7, VCX, COMT, CENPM, UNC13D, GALT, SH3BP2, RGS3, TAL1, SETD7, BCL9L, C18ORF21, C9orf78, ALPK2, ADAM33, COMMD10, KCNH2, ECSCR,
SH3BGRL2, GMPPA, CCDC136, GP5, STRA6, HERC5, COL9A1, PDGFA, ZBED8L, LDAH, EIF4E1B, NCR2, PSG5, PRR14, DBNDD1, SESTD1, OSBP2, STX2, SUSD2, TMEM129, KRT13, DDX18, TYMP, CNTNAP5, GRK2,
SACK1G, CHST11, KRT80, AIFM3, ARHGEF19, PTGR2, ACTN2, LYZL6, TTC21A, PTS, MAPKAPK2, PER1, BMERB1, TBC1D3, NCALD, EXOSC6, OSTM1, SMIM7, NGB, ZDHHC11, PCNA, DNPH1, PANK4, GNG3, VEGFB,
HSPA1L, UCN, HYKK, LZTS3, POFUT2, C22orf23, ZNF679, STX12, MSMB, FADD, DHX38, TEAD3, TINAGL1, DSTN, PRKACA, GCOM1, GABRB2, ATF5, FKBP8, MIDEAS, BFSP2, MPDU1, CSNK1E, WNT2, STARD8,
NOL3, SYTL1, PTPDC1, ADRA1D, TFF3, IMPDH1, SLC16A12, PTGIS, PSG4, HES3, ERI2, CYB5R3, CLEC3B, KCNK3, TXNL4B, LKAAEAR1, NMUR1, MXRA8, AMMECR1L, AMOT, SLC12A3, NCDN, ATPAF2, PRKCE, ZMYND15,
DUOX1, MIP, EPHA5, FEZF1, PHOSPHO1, VPS13A, HEMK2, AQP2, GPD1, RAB11FIP4, ZNF436, FSTL3, INSYN1, SIGIRR, THPO, KRTAP5-8, ADGRF3, CMYA5, TLCD4, IL32, CCDC154, GATA5, EEIG1, MRGBP, SLC35A4,
ID1, TOMM20, FAM86C1P, CSGALNACT2, FGF3, ABHD4, NCOA2, MARCKSL1, UPP1, ARMC6, SLC35A2, NRIP3, LCN1, PSG11, UBTF, LTB4R2, PKP3, TMEM212, HOXC5, AXIN1, AKAP4, CISH, FGFBP3, PLEKHN1, CLCNKA,
PLAGL2, RHOT2, UCK2, SYK, DUSP4, GML, SLC4A7, IL23A, YWHAH-AS1, NFU1, PTPRD, CACNA1B, KDELR1, LAMA5, VWA1, FLJ22184, EVC2, FUOM, SEMA4G, POFUT1, SERPINE2, ADAMTS3, GJB6, NUDT22, PCDH10,
VPS18, BPIFB4, PACS2, DNMT1, CYB561D2, ARMC9, CPSF4, RANGRF, TP53INP2, GMFG, ARID3A, GPR146, ALDH1L1, TCF7L1, ARHGAP40, MRPS2, IPPK, CACNG4, KRT17, SOX18, GSTT2B, TM9SF1, ARHGAP33, ADAMTS5, PRR20D,
EGFR, TSGA10, KRT14, CCK, MVB12B, MPST, NUPR1, LMBR1, NIF3L1, ZNF646, MRPS15, FUS, JUNB, CEACAM5, PHACTR3, PROC, ACSS1, PSMA1, MYO1C, FAM25G, SLC13A1, MRPS30, TGFB3, PHYKPL, MYADM,
GGA1, ST6GAL2, ANKRD26, KLF16, IRAK4, CARMIL1, RAB26, ECD, PRAMEF14, ESF1, CEND1, CD79B, PIM3, TMEM59, MPZL2, NALF1, TXNDC2, AMPD3, PKLR, CTLA4, LENG9, MAGEL2, KRT7, PRY, STAB1,
KCTD19, EBP, H2AJ, WDR35, VAV2, OBSCN, LCN12, RGS19, NAA20, SORBS3, FBXL16, CD79A, CSAG1, FNDC3B, RPL35A, AGAP1, CASP2, ZNF479, ASIC2, TNNI2, ENTR1, PERP, MSLN, IGFL1, SLC7A9,
DNHD1, MTM1, CBX4, TMEM51, DNAI3, BICD2, FATE1, AVPR2, SCAND1, FRAS1, MFNG, FAM25C, PRR20A, HNRNPL, TAB1, TRIM7, LTBP1, GLP1R, OSM, SPRED3, SPTB, PRPF31, UBE2D2, OSMR, FAM184A,
ANP32E, FASN, GPRC5C, ADARB1, CLSTN2, DNAJC17, TSPAN11, TNFRSF25, APOA4, ADORA3, PHF2, WDR45B, PON2, NKD2, MYDGF, ABCC8, MME, GJB3, STARD3, ARMC10, LETM1, ODR4, DPY19L4, FAM161B, PARVG,
CEMIP, NUP50, PTPN20, APOBEC3A, CPQ, SCGB1A1, GAD1, UBE2G2, CLIC3, SLC5A11, NDUFA7, SEC63, CCDC57, SMIM11, PUM2, RIMKLB, ACTR3, APOC2, SQSTM1, FNDC5, OXNAD1, RREB1, SACK1E, MMP11, SIGLEC14,
GOSR2, ITGAE, SLC16A1, NDC80, JPH4, CISD3, DLD, SMOC1, IL17RA, ZDBF2, KLC1, BPIFB1, GPX2, PRR35, MICALL2, CAPN15, LRRC8E, NXPH3, TRIM67, PRSS50, CD276, KRTAP10-11, GRK5, ASPA, ELN,
ELFN2, RTBDN, PPP1R14C, DDHD1, SECTM1, TRAF1, SLC2A4RG, MSL3, RPS28, GPX1, ORM2, ABCA3, ARPIN-AP3S2, ATP5MGL, CPLX1, TH, PSG7, MCCD1, RBPMS, CUZD1, ZDHHC6, RASSF5, MGA, COL20A1, SLC35B2,
OPRL1, PLEKHG4B, HSD11B2, VMA12, LFNG, SYT5, RCSD1, TAGLN2, NUDT16L1, RNPS1, COL16A1, ACTB, SLC26A11, RALB, CLK3, CSF2, TMEM45B, BTNL8, PLEKHG5, STAT6, GPAA1, TMEM38A, NHEJ1, CDCA3, ZSCAN2,
TNFRSF4, SH3RF1, TUBB2A, CDHR5, ENTPD2, ADGRA2, IL1RAPL2, EBF4, MEGF8, DMTN, SMCR8, FASTKD5, TOM1, GNG7, VIPAS39, RECQL, CAMK2B, CYBC1, ARL16, HDAC10, CFHR3, FCHSD1, S100A1, NDUFA2, SPI1,
DHX40, SH3YL1, BTF3L4, CIMIP2B, RBM28, HCN2, ATP5MC3, SSTR5, CD72, DLG3, CPA1, GFER, PRR5L, ALDH1A3, LCA5L, DYSF, ZNF79, SERBP1, KCNN4, INSIG1, CADM4, CFHR4, LRRC75A, TBC1D3H, TMEM179B,
CPAMD8, FAM76B, VAT1L, AGPAT4, ARHGEF40, ADCK2, PACSIN2, LCN10, HNF1B, GRHL1, ACVRL1, MAGEC1, CHST3, DAXX, CDK18, PID1, PLEKHA7, NOTCH3, CYP17A1, TMC8, ZNF425, PEX5, RASGEF1C, ATP1B3, CCNK,
LMF1, SERTAD2, CD46, SLC35D3, KCNIP1, KCNIP3, NKIRAS1, ZNF596, ZNF134, FAM169BP, COX19, SLC39A6, MYL10, SERINC2, CAMKK1, RAP1GAP2, SLC67A1, YWHAH, RAB3IP, KCTD16, NCAPG2, DTX3, C18orf32, TMEM37, ZSCAN32,
BRD7, PRAMEF1, SCYL1, TLR10, PDCD2, ACSS2, CSMD3, PLD3, UGCG, VENTX, FIBP, PRR20E, MAFG, ZNF783, NFATC4, MRPL19, PXK, NCKIPSD, SEM1, LSP1, PFKFB4, COX15, RNGTT, KCTD2, GNG2,
ZNF600, HPGDS, UPB1, USP6, CHRND, GAREM2, FAXDC2, SNX11, NDUFA10, PRLHR, ADPRHL1, GP9, CLEC4F, ACVR1C, GBX2, RPL34, MMRN2, SDCCAG8, CEACAM8, KCNMA1, KLF1, GPRASP1, MAGEA1, NEIL2, SIX5,
MAGEA6, RHOA, SMPD3, RPGR, MICB, BORCS8-MEF2B, FLAD1, BORCS7, PRKAG1, INHBB, FAM153B, CRIPAK, ALG11, IQCK, SLC39A12, ANKRD30B, STPG4, ITPKA, MAGEB2, IDH3G, MTERF3, PLXND1, BIVM, MRPL23, CNR1,
S100A6, NEUROD2, ZNF540, SLC35G2, GRM8, GARRE1, ACTN1, AP3M1, SLC2A11, PDE1C, PRMT1, KLF6, SPNS2, TST, RAD9B, SSH3, SLC35G3, EFEMP2, PRH2, BSCL2, YWHAB, SAFB2, PRKAG2, WBP1, CYP51A1,
MAD2L2, AVIL, SLFN13, KLHL26, GALNTL5, ARL2, COL11A1, LRCH3, GDPD1, SMAD3, PLEC, FAM9B, ALS2CL, BMP4, ABO, GNLY, SLC25A29, MRM2, GORAB, PACRG, CYP27B1, PPM1E, RALA, MERTK, TXNDC17,
RPL22, LCAT, SLC6A18, CXADR, DDC, PPP1R14B, PNMA2, MAGEA3, DMKN, HAUS7, PLCXD1, MAPK1, ATP6AP1L, DPPA5, CCDC71, ZNF146, ELOB, C1QTNF12, ZNF214, RPL8, SHISA3, MAGEA10, TOR4A, CHRNA9, SIPA1,
ZNF219, NETO1, TMEM52, GIPC3, ANKRD30A, MLPH, TBC1D3F, TCAIM, CD93, CIMAP2, WNK4, KRT5, ELP3, GNGT2, SEMA4A, SRA1, CLEC18B, TPRX1, FABP1, MSI1, RAP1A, SFTPA2, PTGR1, GGT7, SIGLEC6,
CDC42EP1, ASB16-AS1, LIMK1, SMIM3, CCR6, SMIM29, TMEM150C, FAM3B, MMEL1, CTSZ, SCAF8, TMEM143, NIPSNAP2, DNAH7, TAF1C, UCN2, CAMTA2, H2BC21, STX4, SLC68A1, RBFOX3, ACTG1, MAT1A, KIF11, GJC2,
CD151, OR4C13, FDXR, BPIFA3, PHF5A, CHTF8, PRR20B, GSPT2, CNBD1, DLC1, ATP6AP1, OBP2A, IRF2BP1, TOMM6, RNASE4, RBM4, TMEM184A, HPS1, MZB1, RARG, MICAL2, HIF3A, EXOSC7, NPR3, SAMD9,
HES5, TRIM65, CLCN7, PSG9, RIMS2, CDH17, SPATA24, MAMDC4, FAM89B, CACNA1H, NHERF2, MAPK10, PHOX2A, LEF1, ERICH4, KCNE2, BBC3, CD86, MED12L, ZNF232, FSD1, BCAR1, CATSPER2, ACTL6B, VPS13B,
UBE2Q1, NAV1, ARMC7, BRSK2, ST18, MARK2, BSN, TMIGD2, CLEC4D, SLC45A3, SDC1, PFN1, PTRH1, CCDC68, TRIP11, PLEKHF1, SNX17, FOS, P2RX6, TMEM176A, PDLIM4, PCDHA9, MSMO1, LGALS12, ACOT9,
MOCOS, RGL1, FAM78A, PRR20C, FAM25BP, NDUFAF8, CROT, F2RL3, RIN1, MSS51, DECR2, CAPN2, RAB40B, TENT5D, ARID5A, KRT74, CENPU, DSE, ANGPT1, GPS1, TSPAN4, DUSP19, TPSG1, LILRA4, SERPINB1,
C15orf32, CDH7, PMP22, SLC25A3, GCGR, TTC31, CCDC83, C6orf47, MROH6, NADK, ABCB6, BRCC3, FAM111A, PARP10, JAG2, EBAG9, MSH5, TBCEL, PLEKHA5, PDE6B, ABHD15, ATP5F1A, FOXO4, NFKBIL1, COL4A1,
ZC3H7A, CLDN19, ZNF668, ENO3, MMAA, CELF6, PDE2A, LRRC74A, TEN1, ATP10A, PPP1R13B, SCNN1A, ACP5, P2RX1, KICS2, GPSM1, MPIG6B, PRY2, PSG8, GPR162, GAPDH, TM9SF4, GGA3, DYNLT1, SEC11C,
PTCD3, TFAP4, ISG20, CNTFR, ZNF506, LIME1, CPXM2, FCF1, CYGB, CCDC159, TMEM61, TUFT1, FAM3D, MIF, SARDH, VASN, KLK6, VASP, PRAMEF13, TNK1, FRMD4B, JUN, AGO4, TNNI3, DEFB4A,
PAX6, RADIL, ASPHD2, YIPF2, FLT4, RASSF1, DUSP9, NDN, KRT28, TNS2, RBP4, MAN2B1, FRMD1, DHRSX, TP53I13, SLC19A2, DUSP8, PIERCE1, DENND3, SEC13, CAVIN1, CCDC85B, ENDOU, ZNF865, ALG3,
NPB, NSG2, SHISA4, UCP3, PFDN6, LINC03040, VAPA, EVI5L, EXOC3-AS1, WDR38, CCL5, NKX2-5, GATD3, ZBTB42, CILP2, SH2D4B, ZNF462, CATSPERZ, AIF1L, CHRNB3, FAM25A, NRG3, CRHR2, COL15A1, TRIM26,
TSPAN17, NHERF1, ARFGAP2, RPL38, SCOC, CHRDL1, RBM3, IQGAP3, NIT1, HTR4, VAC14, NPAS4, INKA2, LOC388630, SURF4, OLFML3, SH3PXD2B, ADORA2A, TNFSF14, SFTPA1, NRG2, PRKD2, VPS29, ECE1, CDKN1B,
GET4, ZNF655, RPS6KA5, TMPRSS2, ITIH3, MRPL33, FSTL4, GGACT, IRF3, TCIM, GATD1, MAP3K5, TSPAN12, CXCL16, CIDEA, TMEM9, CPLANE1, RBM33, PTCHD1, H2AZ2, USP5, ITK, ZNF792, SFXN5, NET1,
CST9, TSPO, OBP2B, KNSTRN, MYO3A, POLL, VGF, MMP24, KLHL34, TSPEAR, BACH1, CABP2, IRF9, C19orf44, C1orf53, PTK7, TTYH1, SEPTIN9, DBNL, PRR3, NAV2, ANO7, ZNF250, TTLL10, RDM1,
ASMTL, ABCG8, OTP, DOCK1, UBXN6, ADAP1, APOBEC3H, CLDN4, CLTA, DTX1, CD8A, TSEN34, TNFRSF13C, AMT, CYTH3, GGT1, MT1B, GNB1, ZDHHC24, KIAA0319L, VSIG8, LYPD2, RPUSD4, FOXO1, SIX1,
SYNDIG1L, ZNF132, SELENOO, ARL3, CASKIN2, KCNN3, GGTLC1, SHISA2, CAMSAP3, RNF170, FRMPD4, POFUT3, ARC, TBC1D3G, ZNF736, TP73, SPAG11B, H4C16, CEACAM1, CDC7, RFX8, GSTM1, SYT6, FGF13, LGALS7,
ZNF283, TMPO, GOLGA6L6, MKNK1, GPR173, ZNF90, RPN1, FMO3, ZBED1, U2AF1L4, HELZ, ALG14, IER5L, EEF1A2, PALM, LGALS7B, DCTD, EEF2KMT, SLC6A17, GPN3, LRRC73, EIF4G1, ZG16B, TBC1D3B, TMEM218,
GABRB3, ATP11A, PPEF2, STEAP2, SAAL1, COL11A2, ARHGEF18, ATP5PF, ZNF771, HRCT1, RINL, SLC25A25, LOC147646, CCL16, PRKAR1A, MAGEA5P, UBQLN4, BCL2, CCDC42, DNAJC25-GNG10, NEK6, ETF1, MARK3, CYBA, SYT8,
ZFP41, MTX3, MED19, RAX, KLHL22, ZNF726, UFD1, DGLUCY, SLC18A2, KCNMB3, KRTAP12-2, PDXK, SLC8A3, TMEM92, SLC44A4, ANKRD27, ERO1B, CCR3, HRC, NDRG4, C1D, VAX2, IL17F, BAG1, TBC1D5,
FKBP4, CCDC28B, SUN5, SLC17A8, RBM24, EPHA6, ZFYVE28, RPS6KB2, RNF123, LCN6, NKX2-1, PFDN2, ZNF566, ICAM5, TRIM43, SCAMP5, FOXP3, NDUFAF2, NDUFA13, NELFB, CAPN3, HRH3, RTN4R, AMDHD2, BIN3,
MAP4K1, BEND4, DCAF11, DCTN1, SLC49A3, PFKM, EPS8L3, AVP, SLC17A3, AARD, RAP2B, SLC6A3, FUT6, SPPL2C, KRTAP10-2, EIPR1, LRFN4, CLIP3, OSBPL5, C1orf35, HES6, SNX5, IMMP2L, NQO2, SLC39A3,
GOLGA3, MAGEA12, LRRC32, APRT, PLCL2, TATDN2, CUL4A, KAT6B, ATP1A1, OSBPL2, LAT, OPHN1, UNC5A, CEACAM4, MLX, CFC1, NREP, ANKRA2, STOX1, TMEM185A, SH3PXD2A, PITPNM3, CIC, THOC2, IDE,
ARPIN, ABAT, ZNF568, PSTPIP2, PMEPA1, PCID2, C2CD4C, NR5A2, CDR2L, SBF1, TBC1D3C, BCL3, ACTL6A, ISYNA1, ZNF185, ICA1L, PNPLA3, MANEAL, PFKP, CNTN1, EIF3K, ADAM18, CCNYL1, ZNF205, GGN,
HTRA2, EME1, MTFR2, BDNF, ZNF567, ZC2HC1C, PSMD5, HEPH, DAAM2, SLC32A1, CDH5, SPECC1, DAPK3, SLC38A9, NXT1, MAGEA8, CHRD, CACFD1, DCTN3, ZNF274, PAMR1, PNPLA6, MYO18A, MAP4K2, KIF1C,
CNN1, PPDPF, SNRPD3, LETM2, RELT, PLEKHH3, SLA, KHK, FBN3, TIRAP, LOC729991, PLEKHH1, MADD, TTLL11, ZNF141, ABHD17B, RAB14, SLC34A1, SUMF2, LLPH, LRRC20, GABRD, AGPAT5, SLC23A3, ICAM4,
EMC10, CDK10, MSANTD1, ADD1, PRMT2, TMEM132A, RAPSN, KPNA3, AP3B2, SH3BGRL3, ITM2C, RRM2, UBL3, PHF19, LINC02902, VPS28, CPNE9, DYNLL1, UBE2U, CALCA, NACC2, CHID1, PTPRE, STAT1, QSOX1,
CLCF1, PDE1B, PRODH, PMF1, PRTN3, P2RX3, DPP4, UBL7, TAMM41, CIAO3, ISM2, AFG3L2, MRPL54, ESR1, BICDL2, S100A13, CAPRIN1, CYP2W1, MUC5B, SPIB, CD3D, SEMA4D, DNAH12, MYO9B, NRXN2,
CTCFL, AQP6, RC3H1, PLCXD2, DEPDC5, HSD17B14, RAB22A, PLCD1, CFAP157, UNKL, GSTT2, PRCD, ADRM1, ARHGEF2, NCOR1, MXRA5, LRRC36, PIEZO2, PANX1, UBL5, NSFL1C, SLC27A1, CCDC87, CRTAC1, BAIAP2,
HNRNPU, CASK, NOS3, NSG1, CCDC144A, RSRP1, MMP2, MB21D2, RRAGD, WRAP73, CLCNKB, ITGB2, SURF1, POLR2L, AIRE

Gene list: MIB2 (human)
